GO term: metaphase chromosome alignment
Species: Gallus gallus
Database: Gene Ontology annotations
Description: A chromosome localization process whereby chromosomes are positioned in a specific order and orientation at the metaphase plate (spindle equator), during chromosome segregation. This alignment ensures that each daughter cell will receive the correct number of chromosomes during cell division.
Identifier: GO:0051310
Parent terms: is a chromosome localization; part of nuclear chromosome segregation
Child terms with annotated genes: mitotic metaphase chromosome alignment (42); attachment of spindle microtubules to kinetochore (19)
Aspect: biological process
Evidence codes: IBA biological aspect of ancestor; IEA electronic annotation; ISS sequence or structural similarity

Genes annotated directly (6):
- NDC80 (NDC80, kinetochore complex component): involved in, ISS
- SPICE1 (spindle and centriole associated protein 1): involved in, IBA; IEA
- CENPF (centromere protein F): involved in, IBA; IEA
- CENPQ (centromere protein Q): involved in, IBA; ISS
- INCENPL (inner centromere protein antigens 135/155kDa-like): involved in, IBA
- INCENP (inner centromere protein): involved in, IBA

Genes annotated directly: involved in, IEA (5):
- CENPE (centromere protein E)
- MEIOC (meiosis specific with coiled-coil domain)
- MAP1S (microtubule associated protein 1S)
- TRAPPC12 (trafficking protein particle complex 12)
- SKA3 (spindle and kinetochore associated complex subunit 3)

Further genes annotated to more specific terms (48):
NUP62CL, KIF14, PINX1, CDT1, PIBF1, CHMP7, SPDL1, CDCA9, LOC121107214, TEX14, CDC23, CHAMP1, KIF18A, CUL3, RRS1, KNL1, NUF2, SPC25, DCTN2, EML3, SEH1L, A0A8V1AD62, H3-3B, RAB11A, CHMP3,
MAPRE1, CHMP2A, VPS4B, CCDC66, ABRAXAS1, LOC121107213, CENPC, RAB24, MIS12, LOC107057197, BECN1, ABRAXAS2, CDCA8, CHMP4C, CHMP2B, CHMP5, RB1, ZNF207, CHMP1B, NUDC, CEP57, TTK, VPS4A
